microRNA set: Erlin1
Species: Mus musculus
Database: miEAA, miRTarBase mature

microRNAs (1):
- mmu-miR-9-5p
